# detection of stimulus

Organism: Xenopus tropicalis
Source: Gene Ontology annotations
Aspect: biological process
Evidence codes: IBA biological aspect of ancestor

The series of events in which a stimulus is received by a cell or organism and converted into a molecular signal.

Genes annotated directly (2):
- cadm1 (cell adhesion molecule 1): involved in, IBA
- LOC101734126 (cell adhesion molecule 2-like): involved in, IBA

Further genes annotated to more specific terms (202):
LOC100498544, LOC101730256, tmtops, t2r8, or64i3, opnpl [provisonal], LOC116406809, t2r53, t2r37, LOC116409553, opn3, rgs9bp, LOC101734834, t2r5, tas2r7, or16h2b, LOC100497987, LOC116408612, LOC100496978, LOC116409549, LOC116407540, tmem87b, LOC116409593, tas2r8, cabp4,
LOC116409587, t2r46, opn7b, or64j1, or64h1, opn4, LOC100489544, LOC116409637, LOC101731479, t2r4, ppef1, LOC116408616, gnaq, t2r15, rtp3b, LOC101731190, t2r35, LOC100494404, LOC116409550, LOC100498228, kcnmb4, LOC100488285, gpr52, t2r2, t2r43,
naip, kcnmb3, LOC101730344, gpr148, LOC116407775, pkd1l2, t2r47, t2r30, t2r3, LOC100496538, LOC116409646, tas2r4, t2r17, t2r10, LOC116409546, opn5, rtp3a.3, LOC116409632, LOC100485793, LOC116409554, LOC116408613, ppef2, kcnmb1, or10bn1b, or64i4,
pkd2, LOC100497451, rrh, or2t4, t2r24, t2r52, LOC116409644, tas2r39, LOC100495677, t2r48, gna11, tmtopnb, LOC100489228, LOC100497608, opn8, tcap, LOC116409647, LOC116409645, LOC100494870, crtam, pkd2l1, t2r25, LOC116409585, or65b3, piezo1,
LOC116406832, rtp3e, opnpt, gnat2, gpr21, t2r42, LOC105947252, or65b8, t2r6, t2r49, LOC100494566, opnpp, t2r19, or5l1, LOC100488505, kcnmb2, LOC116409631, or13ar3, cabp1, LOC100494661, casr, t2r41, t2r21, tmc2l, tmc1,
or16h2c, LOC116409639, opn1sw, t2r26, t2r9, chrna10, LOC116409584, LOC100491799, LOC100492564, LOC116409548, LOC100492238, gnat1, LOC116409552, LOC116411045, opn6a, cabp2, opn1sw2, LOC108648841, opn7a, LOC116411024, LOC116409556, LOC116409555, t2r38, LOC100489874, t2r34,
LOC100495033, LOC100496130, t2r50, LOC100485695, LOC100495609, LOC116411739, t2r7, rtp3, nlrc4, LOC100485036, LOC116408611, LOC116409649, LOC116409633, LOC100495989, pkd1l3, mapk8, ptprq, opn4b, rgr, t2r13, LOC116409642, t2r23, LOC100489384, opn1lw, LOC116408614,
LOC116409545, LOC116409547, LOC108648843, gpr88, LOC100489435, LOC116411025, tas2r45, t2r20, tmem120a, tmtopn2, LOC100485112, LOC100497132, LOC100486257, LOC116406436, LOC116409648, or64i1, rho, tas2r13, LOC101735195, LOC100498074, t2r22, or2t2, t2r36, t2r14, LOC100489056,
LOC100492027, piezo2

Identifier: GO:0051606
Synonyms: stimulus detection
Parent terms: is a response to stimulus
Child terms with annotated genes: detection of external stimulus (49); detection of abiotic stimulus (49); detection of chemical stimulus (146); detection of biotic stimulus (5); detection of stimulus involved in sensory perception (152)
